# cysteine-tRNA ligase activity

Organism: Saccharomyces cerevisiae S288C
Source: Gene Ontology annotations
Aspect: molecular function
Evidence codes: IBA biological aspect of ancestor; IDA direct assay; IEA electronic annotation

Catalysis of the reaction: ATP + L-cysteine + tRNA(Cys) = AMP + diphosphate + L-cysteinyl-tRNA(Cys).

Genes annotated directly (1):
- CRS1 (cysteine--tRNA ligase): enables, IDA PMID:9523015; IEA; IBA

Identifier: GO:0004817
Synonyms: cysteinyl-tRNA synthetase activity
Parent terms: is a aminoacyl-tRNA ligase activity
